# life span phenotype

Organism: Caenorhabditis elegans
Source: WormBase phenotype annotations
Further genes annotated only to more specific terms: 1722

Adult life span is either longer or shorter than typical of control animals.

Genes whose perturbation gives this phenotype (264):
- 21ur-14273: (allele) WBPaper00067435
- 21ur-14885: (allele) WBPaper00046791
- 21ur-15583: (allele) WBPaper00032031
- aak-2: (RNAi) WBPaper00039835
- aat-1: (RNAi) WBPaper00045095
- abtm-1: (RNAi) WBPaper00038292
- acdh-1: (RNAi) WBPaper00005976
- aco-1: (allele) WBPaper00024456
- acr-16: (allele) WBPaper00040570
- acs-17: (RNAi) WBPaper00005976
- act-1: (RNAi) WBPaper00048923
- act-4: (RNAi) WBPaper00048923
- adh-1: (RNAi) WBPaper00005976
- age-1 (Phosphatidylinositol 3-kinase age-1): (allele) WBPaper00038523; (allele) WB:WBVar00088661
- akt-1: (RNAi) WBPaper00013413
- aldo-1: (RNAi) WBPaper00042217
- aqp-1 (Aquaporin): (RNAi) WBPaper00005976; (RNAi) WBPaper00035403
- arl-3: (RNAi) WBPaper00036280
- asah-1: (RNAi) WBPaper00005976
- asp-18: (RNAi) WBPaper00005896
- asp-3: (RNAi) WBPaper00005976
- atg-16.2: (RNAi) WBPaper00041973
- ath-1: (allele) WBPaper00045834; (RNAi) WBPaper00045834
- atp-1: (RNAi) WBPaper00029254
- atp-3 (Oligomycin sensitivity conferral protein): (RNAi) WBPaper00029254
- B0213.24: (RNAi) WBPaper00005976
- bec-1: (RNAi) WBPaper00006070; (RNAi) WBPaper00041973; (RNAi) WBPaper00031528
- bir-2 (Baculoviral IAP repeat-containing protein bir-2): (RNAi) WBPaper00005976
- C08A9.3: (RNAi) WBPaper00005976
- C15F1.13: (allele) WB:WBVar00249804
- C42D8.9: (RNAi) WBPaper00005976
- C54G4.7: (RNAi) WBPaper00005976
- calu-1: (RNAi) WBPaper00048923
- cbp-1: (RNAi) WBPaper00035483
- cchl-1: (RNAi) WBPaper00005659
- cct-6: (RNAi) WBPaper00029254
- cep-1: (RNAi) WBPaper00031034
- cha-1: (allele) WBPaper00040570
- chc-1 (putative clathrin heavy chain 1): (RNAi) WBPaper00039835
- cku-70: (RNAi) WBPaper00026717
- cld-1: (RNAi) WBPaper00005976
- clk-1: (allele) WBPaper00047022; (RNAi) WBPaper00005863
- coq-1: (RNAi) WBPaper00005863
- coq-2: (RNAi) WBPaper00005863
- coq-3: (RNAi) WBPaper00005863
- coq-4 (Ubiquinone biosynthesis protein coq-4, mitochondrial): (RNAi) WBPaper00005863
- coq-5: (RNAi) WBPaper00005863
- coq-6: (RNAi) WBPaper00005863
- coq-8: (RNAi) WBPaper00005863
- cox-4: (RNAi) WBPaper00005659
- cox-5B: (RNAi) WBPaper00005659
- cox-7C: (RNAi) WBPaper00005659
- cpr-1: (RNAi) WBPaper00005976
- csp-2: (RNAi) WBPaper00048923
- ctl-1: (RNAi) WBPaper00005976
- ctl-2: (allele) WBPaper00006515; (RNAi) WBPaper00005976
- ctl-3: (RNAi) WBPaper00005976
- cyb-2.1 (G2/mitotic-specific cyclin-B): (RNAi) WBPaper00048923
- cyp-13A4: (RNAi) WBPaper00005976
- cyp-34A9: (RNAi) WBPaper00005976
- cyp-35B1: (RNAi) WBPaper00005976
- daf-1: (allele) WB:WBVar00088549
- daf-11: (allele) WBPaper00061246
- daf-16: (allele) WBPaper00061246; (RNAi) WBPaper00005896; (RNAi) WBPaper00026795; 7 more
- daf-2 (Insulin-like receptor subunit beta;Protein kinase domain-containing protein;receptor protein-tyrosine kinase): (allele) WBPaper00035066; (RNAi) WBPaper00006153; (RNAi) WBPaper00037855
- daf-7: (allele) WBPaper00046791
- dao-3: (RNAi) WBPaper00005976
- dbd-11: (RNAi) WBPaper00005976
- dhhc-1: (allele) WBPaper00045834; (RNAi) WBPaper00045834
- dhhc-11: (RNAi) WBPaper00045834
- dhhc-12: (allele) WBPaper00045834
- dhhc-13: (allele) WBPaper00045834; (RNAi) WBPaper00045834
- dhhc-14: (allele) WBPaper00045834; (RNAi) WBPaper00045834
- dhhc-2: (RNAi) WBPaper00045834
- dhhc-4: (RNAi) WBPaper00045834
- dhhc-8: (RNAi) WBPaper00045834
- dhhc-9: (allele) WBPaper00045834
- dod-17: (RNAi) WBPaper00005976
- dod-18: (RNAi) WBPaper00005976
- dod-19: (RNAi) WBPaper00005976
- dod-20: (RNAi) WBPaper00005976
- dod-21: (RNAi) WBPaper00005976
- dod-22: (RNAi) WBPaper00005976
- dod-23: (RNAi) WBPaper00005976
- dod-24: (RNAi) WBPaper00005976
- dod-3: (RNAi) WBPaper00005976
- dod-6 (ShKT domain-containing protein): (RNAi) WBPaper00005976
- DY3.t2: (RNAi) WBPaper00048923
- eat-2: (allele) WBPaper00047022
- eat-6: (allele) WBPaper00003257
- eif-1: (RNAi) WBPaper00029254
- eif-3.B: (RNAi) WBPaper00029254
- elt-3 (Transcription factor elt-3): (allele) WBPaper00032031; (RNAi) WBPaper00032062
- endu-2: (allele) WBPaper00055032
- erp-44.3: (RNAi) WBPaper00048923
- F08H9.11: (RNAi) WBPaper00005976
- F13A7.1: (RNAi) WBPaper00048923
- F13G3.7: (RNAi) WBPaper00005659
- F19H8.7: (RNAi) WBPaper00036280
- F26D10.24: (RNAi) WBPaper00006377
- F26E4.14: (RNAi) WBPaper00005659
- F32H2.7: (RNAi) WBPaper00048923
- F40G12.13: (RNAi) WBPaper00005976
- F40G12.14: (RNAi) WBPaper00005976
- F57B9.3: (RNAi) WBPaper00029254
- fasn-1: (RNAi) WBPaper00039835
- fat-7: (RNAi) WBPaper00005976; (RNAi) WBPaper00029195; (RNAi) WBPaper00048923
- fkb-3: (RNAi) WBPaper00005073
- fkh-7: (RNAi) WBPaper00048923
- flr-4: (allele) WBPaper00055060
- fmi-1 (Cadherin EGF LAG seven-pass G-type receptor fmi-1): (allele) WBPaper00066618
- frh-1: (RNAi) WBPaper00025031
- ftn-1: (RNAi) WBPaper00024456
- gcn-2: (allele) WBPaper00042422
- gcp-2.1: (allele) WBPaper00066339
- gcy-18 (Receptor-type guanylate cyclase gcy-18): (RNAi) WBPaper00005976
- gcy-6: (RNAi) WBPaper00005976
- ges-1: (RNAi) WBPaper00005976
- glp-1: (RNAi) WBPaper00036722
- gpd-2: (RNAi) WBPaper00005976
- gpd-3 (Glyceraldehyde-3-phosphate dehydrogenase 3): (RNAi) WBPaper00005976
- hlh-30: (allele) WBPaper00067435
- hsp-1: (RNAi) WBPaper00006377
- hsp-110 (Heat shock protein 110): (RNAi) WBPaper00006377
- hsp-12.6: (RNAi) WBPaper00005976
- hsp-16.1: (RNAi) WBPaper00005976
- hsp-16.11: (RNAi) WBPaper00005976
- hsp-16.2: (RNAi) WBPaper00005976; (RNAi) WBPaper00006377
- hsp-16.48 (Heat shock protein Hsp-16.48/Hsp-16.49): (RNAi) WBPaper00005976
- hsp-16.49: (RNAi) WBPaper00005976
- hsp-70: (RNAi) WBPaper00006377
- hsp-90: (RNAi) WBPaper00006377
- icl-1: (RNAi) WBPaper00005976; (RNAi) WBPaper00042217
- ifa-3: (RNAi) WBPaper00048923
- ifb-1: (RNAi) WBPaper00048923
- ifb-2: (RNAi) WBPaper00048923
- ifc-2: (RNAi) WBPaper00048923
- ifd-1: (RNAi) WBPaper00048923
- ifg-1: (RNAi) WBPaper00029254
- ifp-1: (RNAi) WBPaper00048923
- inf-1: (RNAi) WBPaper00029254
- ins-18: (RNAi) WBPaper00005976
- ins-30: (RNAi) WBPaper00005896
- ins-7: (RNAi) WBPaper00005976
- ipgm-1 (2,3-bisphosphoglycerate-independent phosphoglycerate mutase): (RNAi) WBPaper00005659
- ire-1: (RNAi) WBPaper00040082
- K11D9.5: (RNAi) WBPaper00039835
- lbp-3: (RNAi) WBPaper00041973
- lbp-5: (RNAi) WBPaper00041973
- lbp-7: (RNAi) WBPaper00005976
- let-363: (RNAi) WBPaper00024423
- let-711: (RNAi) WBPaper00039835
- lgg-1: (RNAi) WBPaper00041973; (RNAi) WBPaper00048923
- linc-63: (RNAi) WBPaper00005863
- lys-7: (RNAi) WBPaper00005976
- mdl-1 (Mad-like protein 1): (allele) WBPaper00061439; (RNAi) WBPaper00005976
- mdt-15: (RNAi) WBPaper00039835
- mev-1: (allele) WBPaper00046996; (RNAi) WBPaper00042217
- mfb-1: (RNAi) WBPaper00048923
- mfsd-13.1: (RNAi) WBPaper00005659
- mir-238: (allele) WBPaper00066207
- mlck-1: (RNAi) WBPaper00048923
- mod-5: (RNAi) WBPaper00048923
- mrpl-47: (RNAi) WBPaper00005659
- mtl-1: (RNAi) WBPaper00005976
- mtl-2: (RNAi) WBPaper00005976
- nac-2: (RNAi) WBPaper00006504
- nac-3: (RNAi) WBPaper00005726
- ndk-1: (RNAi) WBPaper00048923
- ndub-7: (RNAi) WBPaper00005659
- nhr-8: (allele) WBPaper00067435
- nhx-2: (RNAi) WBPaper00006186
- nipi-3: (allele) WBPaper00031666
- nuc-1: (RNAi) WBPaper00005976
- old-1 (Tyrosine-protein kinase receptor old-1): (RNAi) WBPaper00005976
- otub-2: (RNAi) WBPaper00048923
- parp-1: (RNAi) WBPaper00043942
- pept-1: (RNAi) WBPaper00005976; (RNAi) WBPaper00006186
- pes-2.1: (RNAi) WBPaper00005976
- pes-2.2: (RNAi) WBPaper00005976
- pigb-1: (RNAi) WBPaper00029254
- plk-3: (RNAi) WBPaper00048923
- pmk-1: (allele) WBPaper00031666
- ppt-1: (allele) WBPaper00045834; (RNAi) WBPaper00045834
- pqm-1: (allele) WBPaper00061439
- pugs-2: (RNAi) WBPaper00036280
- R12B2.13: (RNAi) WBPaper00039835
- R12B2.6: (RNAi) WBPaper00039835
- R13H8.3: (allele) WBPaper00061246
- R13H8.5: (allele) WBPaper00061246
- R13H8.6: (allele) WBPaper00061246
- rib-2: (allele) WBPaper00005733
- rict-1: (allele) WB:WBVar00088969; (allele) WB:WBVar00088970
- rps-3: (RNAi) WBPaper00029254
- rrf-3: (allele) WBPaper00002149
- sca-1: (RNAi) WBPaper00039835
- scl-1: (RNAi) WBPaper00005759
- sdhb-1: (RNAi) WBPaper00042217
- sdhd-1: (RNAi) WBPaper00042217
- ser-5: (allele) WBPaper00048926
- sgk-1: (RNAi) WBPaper00013413
- sip-1: (RNAi) WBPaper00005976; (RNAi) WBPaper00006377
- sir-2.1: (allele) WBPaper00047022
- sir-2.3: (allele) WBPaper00066348
- skn-1: (allele) WBPaper00047022; (allele) WBPaper00061439; (RNAi) WBPaper00053771
- slc-25A32: (RNAi) WBPaper00005659
- slo-1: (allele) WBPaper00040570
- sma-1: (RNAi) WBPaper00048923
- smg-1: (allele) WBPaper00032237
- snt-1: (allele) WBPaper00048926
- sod-1: (allele) WB:WBVar00249804; (allele) WB:WBVar00249811; (RNAi) WBPaper00037874
- sod-2: (RNAi) WBPaper00037874
- sod-3 (Superoxide dismutase): (RNAi) WBPaper00005976
- sod-5: (RNAi) WBPaper00005896
- sodh-2: (RNAi) WBPaper00005976
- spds-1: (RNAi) WBPaper00048923
- spe-10: (RNAi) WBPaper00045834
- spp-1: (RNAi) WBPaper00005976
- spp-12: (RNAi) WBPaper00005976
- sqv-6 (Xylosyltransferase sqv-6;protein xylosyltransferase): (RNAi) WBPaper00026630
- ssq-1: (RNAi) WBPaper00048923
- stdh-1: (RNAi) WBPaper00005976
- stdh-2: (RNAi) WBPaper00005976
- sup-39: (RNAi) WBPaper00005976
- T02H6.11: (RNAi) WBPaper00005659
- T07C4.3: (RNAi) WBPaper00005976
- T08G5.1: (RNAi) WBPaper00005976
- T19A6.1: (allele) WBPaper00048926
- T20G5.8 (ShKT domain-containing protein): (RNAi) WBPaper00005976
- T25B9.1: (RNAi) WBPaper00048923
- T27E4.10: (RNAi) WBPaper00005976
- T27E4.11 (ncRNA): (RNAi) WBPaper00005976
- T27E4.12: (RNAi) WBPaper00005976
- T27E4.22: (RNAi) WBPaper00005976
- tag-307 (ApaG domain-containing protein): (RNAi) WBPaper00005863
- tax-4: (allele) WBPaper00032237
- tba-4: (RNAi) WBPaper00048923
- tba-6: (RNAi) WBPaper00048923
- thn-1: (RNAi) WBPaper00005976
- tir-1 (ADP-ribosyl cyclase/cyclic ADP-ribose hydrolase;NAD(+) hydrolase tir-1;Sterile alpha and TIR motif-containing protein 1): (allele) WBPaper00032031
- tph-1: (allele) WBPaper00031694; (allele) WBPaper00046791
- tps-1: (RNAi) WBPaper00036280
- tps-2: (RNAi) WBPaper00036280
- trx-1: (allele) WBPaper00038169
- try-1 (Peptidase S1 domain-containing protein): (RNAi) WBPaper00048923
- tyra-3: (allele) WBPaper00061246
- ugt-1: (RNAi) WBPaper00005976
- unc-104: (allele) WBPaper00040570
- unc-13: (allele) WBPaper00042524
- unc-17: (allele) WBPaper00040570
- unc-26: (allele) WBPaper00048926
- unc-63: (allele) WBPaper00040570
- unc-70: (RNAi) WBPaper00039835
- vha-6: (RNAi) WBPaper00029254
- vit-2: (RNAi) WBPaper00005976
- vit-3: (RNAi) WBPaper00005976
- vit-4: (RNAi) WBPaper00005976
- vit-5: (RNAi) WBPaper00005976
- vps-34: (RNAi) WBPaper00031528
- wdr-23: (RNAi) WBPaper00053771
- xbp-1: (allele) WBPaper00032443; (RNAi) WBPaper00040082
- Y71F9AL.1 (tRNA (guanine(10)-N(2))-methyltransferase TRMT11): (RNAi) WBPaper00043942
- Y71G12B.31: (RNAi) WBPaper00048923
- ZK1290.18: (allele) WBPaper00031694; (allele) WBPaper00046791

Identifier: WBPhenotype:0000039
Synonyms: life span abnormal; life span variant
Parent terms: is a organism physiology phenotype; is a organismal phenotype
Child terms with annotated genes: extended life span (761); shortened life span (626); dauer lifespan variant (627); hormetic temperature induced life span extension defective (7); temperature influenced life span variant (4); diet induced life span variant (22); drug induced life span variant (11)
